Organism: Homo sapiens
Source: Enrichr library PFOCR Pathways 2023
Set type: genes read from a pathway figure of a published paper
Resource: https://pfocr.wikipathways.org/

Genes (15):
STAT3, LATS2, LRP5, APC, LRP6, MST1, SMO, SMAD4, SMAD3, SMAD2, TGFBR1, TAFAZZIN, SUFU, JAK2, LATS1

Gene set: PMC6678716 F2
Study: PMC6678716
